Organism: Homo sapiens
Source: CellMarker 2.0
Tissue: Pancreas
Condition: Pancreatic adenocarcinoma

Marker genes (3):
- CD74 (CD74 molecule): review (PMID 34040169)
- HLA-DR: review (PMID 34040169)
- SAA3P (serum amyloid A3, pseudogene): reported as SAA3; review (PMID 34040169)

Cell type: Antigen presentation cancer-associated fibroblast, Pancreas, Pancreatic adenocarcinoma
Papers: Single-cell RNA sequencing in pancreatic cancer. Nature reviews. Gastroenterology & hepatology 2021 (PMID 34040169)
